# MP:0003635 abnormal synaptic transmission

Organism: Mus musculus
Source: Enrichr library MGI Mammalian Phenotype 2017
Set type: genes associated with a phenotype

Genes (27):
Bsn Btbd9 Cacna1a Cacna1b Cacng8 Dlg4 Dpp6 Gabbr1 Gabbr2 Grm6 Kcna1 Kcnj6 Kcnj9 Mapt Neto1 Plcb4 Prkn Scn1a Scn9a Shank3 Slc8a3 Slitrk5 Smn1 Snca Stxbp1
Syt1 Usp14
